# cytoplasmic dynein complex (GO:0005868)

Organism: Danio rerio
Source: FishEnrichr library GO Cellular Component 2018
Set type: genes annotated to a Gene Ontology cellular component

Genes (10):
dync1li1 dync1i2a dynlrb1 dync2i2 dync1i2b si:ch211-147k9 dync1i1 dynll1 dync1li2 dync2li1
